Set: CTCF
Species: Homo sapiens
Database: Enrichr library Transcription Factor PPIs
Set type: proteins that physically interact with the named protein or belong to its complex

Genes (60):
ATRX, CAND1, CDK19, CDK4, CDKN1B, CDKN2A, CHD7, DDX21, EBNA1BP2, FAU, H2AC20, H2AZ1, HMGB1, HNRNPA1, HNRNPA1P4, HNRNPU, HSPB9, KPNA2, KPNA4, LLPH, LMNA, MYC, NOP2, NPM1, ORC4,
PARP1, POLR1A, POLR1B, POLR1E, POLR1G, POLR2A, RAD21, RPL17, RPL17P9, RPL36A, RSL1D1, RXRA, SIN3A, SIRT7, SMAD3, SMAD4, SMC1A, SMC3, SUMO1, SUMO2, SUMO3, SUZ12, TAF1, TAF3, TFAP4,
THRB, TOP2A, UBC, UBTF, WDR5, YBX1, YY1, ZBTB33, ZMYM1, ZMYM2
